Organism: Homo sapiens
Source: Harmonizome
curated annotations of genes with molecular functions

MINPP1 (inositol-hexakisphosphate phosphatase activity; Catalysis of the reaction: myo-inositol hexakisphosphate + H2O = myo-inositol pentakisphosphate (mixed isomers) + phosphate. (Gene Ontology, GO_0004446))
FMO1, FMO3 (hypotaurine dehydrogenase activity)
STYX, STYXL1 (pseudophosphatase activity)
CANT1, ENTPD5, SLC25A42 (ADP phosphatase activity; Catalysis of the reaction: ADP + H2O = AMP + phosphate. (Gene Ontology, GO_0043262))
FURIN, NGFR, NTRK1, PCSK6, SORT1 (nerve growth factor binding; Interacting selectively and non-covalently with nerve growth factor (NGF). (Gene Ontology, GO_0048406))
IMPDH1, IMPDH2 (IMP dehydrogenase activity; Catalysis of the reaction: inosine 5'-phosphate + NAD+ + H2O = xanthosine 5'-phosphate + NADH + H+. (Gene Ontology, GO_0003938))
RGN (gluconolactonase activity; Catalysis of the reaction: D-glucono-1,5-lactone + H2O = D-gluconate. (Gene Ontology, GO_0004341))
APTX (single-strand break-containing DNA binding)
H6PD, PGLS (6-phosphogluconolactonase activity; Catalysis of the reaction: 6-O-phosphono-D-glucono-1,5-lactone + H(2)O = 6-phospho-D-gluconate + H(+). (Gene Ontology, GO_0017057))
PRPS1, PRPS1L1, PRPS2, PRPSAP1, PRPSAP2, TPK1 (diphosphotransferase activity; Catalysis of the transfer of a diphosphate group from one compound (donor) to a another (acceptor). (Gene Ontology, GO_0016778))
MSH2, MSH3, PCNA, PMS2, XPC (DNA insertion or deletion binding; Interacting selectively and non-covalently with double-stranded DNA containing insertions or deletions. (Gene Ontology, GO_0032135))
PKD2, SIRT1 (HLH domain binding; Interacting selectively and non-covalently with Helix Loop Helix, a domain of 40-50 residues that occurs in specific DNA-binding proteins that act as transcription factors. The domain is formed of two amphipathic helices joined by a variable length linker region that can form a loop and it mediates protein dimerization. (Gene Ontology, GO_0043398))
RPS3 (oxidized pyrimidine DNA binding)
BLM, POT1, WRN (telomeric G-quadruplex DNA binding)
KAT14, LDB1, LDB2, RIPK2, TLN1 (LIM domain binding; Interacting selectively and non-covalently with a LIM domain (for Lin-11 Isl-1 Mec-3) of a protein, a domain with seven conserved cysteine residues and a histidine, that binds two zinc ions and acts as an interface for protein-protein interactions. (Gene Ontology, GO_0030274))
ETF1, GSPT1, GSPT2, MRPL58 (translation release factor activity; Involved in catalyzing the release of a nascent polypeptide chain from a ribosome. (Gene Ontology, GO_0003747))
ESR1, FOXF2, TBP, TCF4 (TFIIB-class transcription factor binding; Interacting selectively and non-covalently with a basal RNA polymerase II transcription factor of the TFIIB class, one of the factors involved in formation of the preinitiation complex (PIC) by RNA polymerase II and defined as a basal or general transcription factor. (Gene Ontology, GO_0001093))
ATE1 (arginyltransferase activity; Catalysis of the reaction: L-arginyl-tRNA + protein = tRNA + L-arginyl-protein. (Gene Ontology, GO_0004057))
NR0B1 (DNA hairpin binding; Interacting selectively and non-covalently with DNA containing a hairpin. A hairpin structure forms when a DNA strand folds back on itself and intrachain base pairing occurs between inverted repeat sequences. (Gene Ontology, GO_0032448))
APEX1, NTRK2 (brain-derived neurotrophic factor binding; Interacting selectively and non-covalently with brain-derived neurotrophic factor. (Gene Ontology, GO_0048403))
ACVR2A, ACVRL1, BMPR1A, BMPR2, HJV, SOSTDC1 (BMP receptor activity)
HEYL (AF-1 domain binding; Interacting selectively and non-covalently with the AF-1 domain of a protein, a ligand-independent transactivation domain which is required for the full transcriptional activity of the receptor. (Gene Ontology, GO_0050683))
COQ2, DHDDS (polyprenyltransferase activity; Catalysis of the transfer of multiple prenyl groups from one compound (donor) to another (acceptor). (Gene Ontology, GO_0002094))
CD8A, KLRC1, KLRC2, KLRD1, TAPBPL (MHC class I protein complex binding; Interacting selectively and non-covalently with the class I major histocompatibility complex. (Gene Ontology, GO_0023024))
HPSE, HPSE2 (heparanase activity; Catalysis of the cleavage of heparan sulfate; can degrade both heparan sulfate and heparin glycosaminoglycan chains. (Gene Ontology, GO_0030305))
MTOR, PTPN18, RPTOR (TFIIIC-class transcription factor complex binding; Interacting selectively and non-covalently with an RNA polymerase III transcription factor of the TFIIIC class, one of the factors involved in formation of the preinitiation complex (PIC) by RNA polymerase III. (Gene Ontology, GO_0001156))
MT3, NOS1, NOS3, PRM2, SLC11A2 (cadmium ion binding; Interacting selectively and non-covalently with cadmium (Cd) ions. (Gene Ontology, GO_0046870))
LSM10, LSM11, SNRPD3 (U7 snRNA binding; Interacting selectively and non-covalently with the U7 small nuclear RNA (U7 snRNA). (Gene Ontology, GO_0071209))
PNLIPRP2 (galactolipase activity; Catalysis of the reaction: 1,2-diacyl-3-beta-D-galactosyl-sn-glycerol + 2 H2O = 3-beta-D-galactosyl-sn-glycerol + 2 carboxylates. (Gene Ontology, GO_0047714))
ABCE1, DDX3X, ENTPD4, ENTPD7 (CTPase activity; Catalysis of the reaction: CTP + H2O = CDP + phosphate. May or may not be coupled to another reaction. (Gene Ontology, GO_0043273))

Collection: GO Molecular Function Annotations 2023
